Organism: Homo sapiens
Source: Enrichr library Cancer Cell Line Encyclopedia
Set type: genes highly expressed in a cancer cell line relative to other lines
Resource: https://portals.broadinstitute.org/ccle/home

Genes (377):
ABRAXAS2, ACBD3, ACOT12, AIRIM, AKAP10, AKAP8, AKAP8L, ALDH1L2, ALKBH5, AMDHD1, AMER2, AMIGO3, AMPD1, ANAPC11, ANKRD30A, AOC2, AOC3, AP3D1, ARID5A, ARL8B, ARMC1, ASIC3, ATG4A, AVIL, BATF2,
BIN2, BLOC1S2, BMP6, BMP8A, BNIPL, BUD31, C10orf88, C19orf44, C3orf62, C5orf63, CACTIN, CASP10, CASP3, CBX7, CCDC110, CCDC163, CCDC62, CCR1, CCR10, CCR5, CCT6B, CD28, CDC73, CDKN2AIP, CDV3,
CEACAM21, CELF1, CEND1, CEP350, CFAP44, CFAP70, CHD2, CHIC1, CHRNA10, CHTOP, CIRSR, CLEC7A, CLIC2, CLPP, CNBP, CNOT4, COL20A1, COPS5, CPEB3, CPXM2, CRY2, CRYGS, CTAGE1, CTNNA2, CWC27,
CXorf65, CXXC4, DCAF4L1, DCC, DCP1A, DENND2C, DLEU2, DNAJC27, DOHH, DOT1L, DRICH1, EAF1, EDEM3, EIF1B, EMC7, EP300, EPC1, EPCIP-AS1, EPHA6, ERCC4, ERMN, ERN1, EXOSC1, FAM114A2, FAM209A,
FAM209B, FAM9B, FBXL12, FBXL17, FBXO28, FBXW2, FLACC1, FLCN, FLJ21369, FLJ45513, GABRA4, GABRG2, GABRR2, GALR2, GARIN1A, GARIN1B, GAS2, GGNBP2, GHITM, GIN1, GLS, GOT1, GPN2, GPR108, GSTCD,
GTF2E1, GTF2F1, GTPBP10, GUCA1B, GUCY1A1, GUSBP11, HARBI1, HNRNPH1, HTR2C, HYCC2, IGLL3P, IGLV2-14, IL2RG, INHBE, INO80D, IRF4, ITGA8, ITIH4, JAK3, JCHAIN, JSRP1, KCND1, KCNJ14, KLF11, KLHL11,
KLHL20, KMT2C, KRTAP4-5, L3MBTL4, LAMP5, LCA5L, LEAP2, LEFTY2, LIN7A, LINC00174, LINC00304, LINC02145, LMBRD2, LMLN, LMTK2, LOC100130705, LOC100131067, LOC100134713, LOC100505518, LOC100505797, LOC100505942, LOC100506071, LOC100506124, LOC100506312, LOC100506476,
LOC100506480, LOC100506757, LOC100506848, LOC100507495, LOC100652787, LOC100652825, LOC100652838, LOC100652912, LOC143188, LOC221442, LOC440993, LOC644794, LOC728175, LOC729852, LRP2BP, LSMEM1, LUC7L2, MAFB, MAGEC1, MAGEC2, MALRD1, MAN1A1, MAN1A2, MAP2K7, MAP3K14,
MAP3K2, MAU2, MED18, MEF2C, MEIG1, METTL25B, MGC16142, MIDEAS, MIER3, MKLN1, MKX, MMGT1, MMP16, MR1, MRPL54, MRPS22, MTDH, MYH15, NCOA2, NDUFA2, NDUFS7, NECTIN3-AS1, NFX1, NFYB, NKAP,
NKAPP1, NLRP1, NSMCE2, NUP42, OLAH, OR2K2, OR5K1, OR8D1, PABIR3, PAFAH2, PAOX, PASD1, PCF11, PDE12, PDLIM3, PHC3, PHF7, PIAS4, PIK3CG, PLAC8L1, PLRG1, POLR2J4, POMK, POPDC2, POU6F1,
POU6F2, PP12719, PPCDC, PPP1R15B, PPP6C, PPWD1, PRDM1, PRDM5, PRKACA, QRICH2, R3HCC1L, RAB39B, RAB40A, RABL3, RAPGEF6, RASGRP3, RBBP5, RBM26-AS1, RBM33, RBM42, RBMX2, RFPL3S, RNF122, RP9, RP9P,
RPL32P3, RPP14, RPP30, RPRD2, SAFB, SARNP, SCAMP4, SDE2, SEC23IP, SENP2, SESN2, SGTA, SH2B2, SHOX2, SIGLEC11, SIRT6, SKIL, SLAMF7, SLC10A7, SLC12A2-DT, SLC23A1, SLC25A20, SLC25A34, SLC30A5, SLC4A5,
SLC6A9, SLC9A9, SLU7, SMAD5-AS1, SNAPC5, SPAG5-AS1, SPCS2, SPTY2D1, SREK1, SRFBP1, SRRM5, ST20, STEEP1, SUGP1, SWT1, TAF3, TAFAZZIN, TAS2R4, TAS2R41, TAS2R5, TAS2R7, TAS2R8, TAS2R9, TBCEL, TERT,
TEX19, THAP2, THAP9, THRAP3, TIMM17A, TIMM29, TIMM44, TLR7, TMCO2, TNFRSF17, TNRC6B, TNRC6C, TOMM70, TPRG1, TRIB1, TSC22D3, TSHR, TSSK4, TTLL11, TXK, TXNL4B, UBA5, UBE2A, UBE3B, UFSP2,
UGT2B17, UMODL1-AS1, VCPIP1, VIRMA, VTI1A, WBP2NL, WDR33, WDR83OS, XIAP, XRN1, YJU2B, YTHDF3, ZBP1, ZBTB40, ZC3H11D, ZCCHC10, ZMAT5, ZMYM5, ZNF143, ZNF281, ZNF425, ZNF441, ZNF621, ZNF622, ZNF749,
ZNF800, ZSCAN22

Set: L363 HAEMATOPOIETIC AND LYMPHOID TISSUE
